Organism: Mus musculus
Source: DoRothEA, low-confidence levels D and E
Confidence scale: A (highest, curated) to E (lowest, predicted from motifs or co-expression)

Confidence D, positive mode of regulation (452):
Abca7, Acaca, Acadvl, Aco2, Actb, Actn4, Adamtsl4, Adat1, Adcy3, Adcy7, Adgre5, Aff1, Agap3, Agpat2, Agpat3, Agpat4, Agtrap, Ahdc1, Ahnak, Ak2, Aldh1a2, Aldoa, Aldoart1, Aldoart2, Ank1,
Ankrd11, Ankrd13d, Anxa11, Arfgap1, Arhgap22, Arhgef1, Arhgef2, Arid1a, Arid3a, Arl8a, Arpc1b, Arrdc1, Arvcf, Aspscr1, Atg4b, Atosb, Atp11a, Atp2a3, Atp2b4, Atp6v0a1, Atp6v0d1, Atp6v1c2, Bahcc1, Baiap2, Bcl9l,
Bcor, Bcr, Bhlhe40, Bin3, Brd2, Brd4, Btbd2, Cacna2d4, Calml4, Capn2, Card9, Cars2, Cbfa2t3, Cbx4, Ccar2, Ccdc17, Ccdc57, Ccdc97, Ccnd3, Cd151, Cdc42bpg, Cdc42ep4, Cdc45, Cdh23, Cdk10,
Cep170b, Cep68, Chd2, Chd9, Cherp, Chid1, Cic, Cirbp, Clip2, Cmip, Cnot3, Cnp, Comt, Cope, Coro1c, Cpsf1, Crtc1, Ctbs, Ctsb, Ctsh, Cxxc5, Cyth1, Cyth2, Dazap1, Dbn1,
Ddx17, Ddx39b, Dennd4b, Dgat1, Dgkq, Dgkz, Dhrs3, Dlgap1, Dnajb12, Dnm2, Dnmt1, Dot1l, Dus1l, E4f1, Eef1d, Eef2k, Egfl7, Egln2, Ehbp1l1, Ehd1, Eif5, Elf4, Eml6, Ephb4, Ercc1,
Esyt1, Esyt2, Fads1, Fam229a, Fanca, Farp1, Fasn, Fbxo6, Fcho1, Fgfr3, Fkbp2, Flna, Flnc, Foxk1, Foxk2, Foxo3, Fscn1, Gabre, Galnt10, Gata2, Gdf11, Gfi1b, Gga2, Gga3, Gigyf1,
Gipr, Glul, Gmppb, Gnai2, Gpi1, Gpsm1, Grap2, Grk6, Gse1, Gtpbp2, H13, Hcfc1, Hdac5, Hdac6, Hdac7, Hk1, Hmbs, Hnrnpl, Hook2, Hpcal1, Hspb1, Hspg2, Igf2bp3, Ilf3, Impdh2,
Inppl1, Ints11, Iqsec1, Jade2, Jup, Kcnh2, Kcnn4, Kcp, Kdm4b, Kdm6b, Kifc3, Klc1, Klf3, Kmt2d, Krabd3, Krt8, Ksr1, Lama5, Larp1, Lat2, Ldb1, Ldlr, Lmna, Lonp1, Lrrc41,
Lrrc75a, Ltbp3, Ltbp4, Lyl1, Lztr1, Lzts2, Mad1l1, Mamdc4, Map3k12, Map3k14, Mapk1, Mapk8ip3, Mapkapk3, Marchf3, Mau2, Mc1r, Med15, Med16, Mfsd12, Mical1, Mical2, Micall2, Mideas, Mknk2, Mlxip,
Mlxipl, Mmp17, Mrnip, Mrps22, Mtfr1l, Mtfr2, Mthfr, Mtss1, Myh9, Myl6, Myo18a, Myo19, Nadk, Narf, Nat10, Nbeal2, Ncln, Ncor2, Ndst1, Nedd4l, Neil1, Nfia, Nfic, Nfix, Nhlrc4,
Nhsl3, Nmral1, Nmt1, Nol4l, Nprl3, Nr4a2, Nsd2, Nup210, Nup214, Ocel1, Ovol3, P2rx1, Pacsin2, Pank2, Pcbp1, Pcgf3, Pcif1, Pde4a, Pdia4, Pdlim1, Pdlim7, Pdxk, Pfkfb3, Pfkfb4, Pfkl,
Pfkp, Phf19, Phldb1, Piezo1, Pigq, Pim1, Pim2, Pkn1, Plcd1, Pld1, Plec, Plekhg5, Plekhm2, Plxna1, Podxl, Pole, Ppil2, Ppm1f, Ppp1r10, Ppp2r5c, Prmt1, Proser2, Prpf31, Prr5, Prrc2a,
Ptbp1, Ptdss2, Ptk2b, Ptp4a2, Ptp4a3, Ptpn23, Pxn, Pygm, Qprt, Qrfp, Rabl6, Rad9a, Ralgds, Rap1gap, Rara, Rasa3, Rbmx, Rbmxl1, Rcc1, Rcor1, Rdh13, Rere, Rhobtb3, Ripor3, Rmdn3,
Rnf123, Rnpepl1, Rrbp1, Rreb1, Rufy1, Runx1, Samd4, Scap, Sec14l1, Sec16a, Sectm1a, Sectm1b, Sema4b, Sema4c, Sema6b, Septin9, Sertad3, Sfi1, Sfpq, Sgsm3, Sh2b3, Sh3bgrl3, Sh3bp2, Sh3bp5, Slc12a4,
Slc16a3, Slc1a5, Slc20a1, Slc22a23, Slc22a4, Slc25a1, Slc25a10, Slc25a25, Slc25a37, Slc29a2, Slc2a1, Slc38a10, Slc39a13, Slc66a1, Slc6a6, Slc7a1, Slc9a1, Slfnl1, Smad3, Smarca2, Smc1a, Snd1, Snx5, Socs2, Spen,
Spg11, Sphk1, Src, Srebf1, Srpk3, Srrm2, Ssbp3, Ssbp4, St3gal2, St6gal1, Stat3, Stat5a, Stat6, Stk11, Stmn1, Ston2, Stxbp5, Sun2, Sympk, Syngr2, Tacc3, Tacr2, Tal1, Taldo1, Tbc1d14,
Tcea2, Tcf25, Tcf3, Tecr, Tfr2, Thra, Thumpd3, Tmc6, Tmem129, Tmem86b, Tnfrsf1a, Tom1, Top3b, Tpcn1, Tra2b, Trim8, Trpv2, Tspan14, Tstd2, Ttc21a, Ttll12, Ttll3, Tubgcp6, Txnrd2, Ubac1,
Ubap2, Ube2j2, Ubxn6, Unc13d, Unkl, Vapa, Vasn, Vasp, Vegfa, Vps28, Wars1, Wdr18, Ydjc, Yjefn3, Zbtb48, Zbtb7b, Zc3h12a, Zdhhc14, Zeb2, Zfp276, Zfp36l1, Zfp36l2, Zfp687, Zfpm1, Zmiz1,
Zmynd8, Znrf1

Transcription factor: Mynn (myoneurin)
